# NONHSAG055758

Organism: Homo sapiens
Source: miEAA, NPInter precursor

microRNAs (3):
- hsa-mir-181c
- hsa-mir-181d
- hsa-mir-6807
